Organism: Homo sapiens
Source: Enrichr library ARCHS4 TFs Coexp
Set type: genes whose expression correlates most with the named gene across public RNA-seq samples
Resource: http://amp.pharm.mssm.edu/archs4

Genes (299):
ARLN, PKP1, RPL21P134, ZNF750, RPS26P31, NDUFV2P1, LYPD2, CERS3, CTLA4, LCE1C, MMP28, IL37, RP11-550F7.1, PPL, PSMB9, ARAP2, H3-5, ISCU, SULT2B1, LIPM, TMPRSS11F, C1orf56, CD8A, MAB21L4, TRAJ28,
SERPINA12, GNLY, RP11-204C16.4, RNASE7, FAM30B, RPS26P28, DSC3, STK17B, TRAV4, LYPD3, KRT77, KCNK7, AC079250.1, DUOXA1, NCCRP1, PRF1, RP11-471J7.1, EIF4A1P4, APOBEC3C, RP11-646D13.1, PRR13P3, GMFG, TMPRSS11E, IL36RN, TRBJ2-6,
WFDC12, DSG1, SEPTIN7P7, PLA2G4F, RP4-612B18.1, NDFIP2, TIMD4, TAPBP, ARL6IP5, SLC39A2, KPLCE, PRSS27, CYSRT1, HS3ST6, CD2, TGM1, WFDC5, TMSB4XP8, BBOX1, RPS26P47, SERPINB5, CTNNBIP1, PYHIN1, CCL3, PTPRCAP,
RP11-777J24.1, PTPN7, TRBC2, SIT1, RP11-552O4.2, KLRC2, IVL, LCE2A, DBI, TGM5, TMSB4XP1, GZMA, TRBC1, AC002075.4, HNRNPKP1, CWH43, HNRNPKP2, KLRC3, LORICRIN, KRT1, PGLYRP4, EPS8L1, RP11-274E7.2, MUC21, TRAV5,
SBSN, SH3BGRL3, GSDMA, RPTN, RORA, AADACL2, KLRK1, LCE2D, GPR171, SERPINB13, EEF1A1P22, TMSB4XP2, CD3D, RPL7P6, SPINK2, FAM30C, HMGB1P1, LAG3, ASPRV1, A2ML1, SRGAP2C, RP11-330L19.1, LCE2B, GNGT2, CEACAM21,
TRAJ20, KLK12, LCE1B, KRT13, PGLYRP3, RP11-277P12.6, TMPRSS11D, RPL35P2, SERPINB3, RPS26P34, TRAJ42, IL32, CSTA, TRAJ30, PERP, TPRG1, TRBV4-3, SEPTIN1, POF1B, LCK, GRHL1, SACK1C, RP1-72A23.3, EEF1A1P14, TRBJ2-1,
CD34, LCE6A, LGALS7B, SPNS2, PSMB10, RP11-613M5.2, FAM25A, DMKN, CARD18, EVPL, HAVCR2, LCE3E, AC093716.1, SDR9C7, PADI1, CXCR6, SH2D2A, LCE2C, C1orf116, ATP12A, KLK7, GBP6, SPRR2D, CRCT1, TMPRSS11B,
KLK8, AP000936.1, KRT10, SLC15A2, CNFN, SEPTIN7, CCL4, SLURP1, CALML5, KRT2, SPINK5, BNIPL, HEPN1, CD52, TRAV17, TGM3, RP11-89K11.1, TRBV21-1, RPL7AP66, DSG3, ARHGDIB, CD3G, RHCG, ACTBP2, APOBEC3G,
SPRR2E, FTLP3, DSC1, HCST, TRBJ1-5, LY6D, ZNF812P, CDSN, RPS26P15, TRGV4, LY6G6C, CST7, CLEC2A, IL36A, LIPK, RP11-69L16.5, SPRR3, RP3-469D22.1, FTH1P23, SDR16C5, GJB6, MUC15, B2M, IL2RG, KLK10,
TRAV12-2, KLRD1, SLC10A6, CRNN, TM7SF3, PFN1P1, PIGY, LTB, KRT4, CTD-3035D6.1, SPINK7, ECH1, RP11-314N13.10, RPL15P3, RANP6, NCR3, ID2, MYL6P5, GLTP, KLRC1, ENDOU, NECTIN4, CCL5, KRT78, GAN,
CTSW, ATP13A4, L3MBTL4, RPL18AP15, MAL, TRIM9, TRBV9, CAPNS2, IL2RA, RP1-278E11.3, RP11-318C24.1, SERPINB12, TRAJ47, AC002985.3, KPRP, RNF39, LRRC28, TRAC, FAM25G, SLC1A3, NKG7, SPRR1A, TRIM29, RFTN2, KLK13,
GZMB, DAZAP2, APOBEC3H, RPL36AP21, RPL7P44, RP11-3K16.1, SRI, RP11-267J23.4, GRHL3, CCL4L2, ACP7, LGALS7, SPRR1B, CKLF, LCE1E, FASLG, TRGV3, FTLP5, AQP4, PTPRZ1, FLG2, LAIR2, RP11-353H3.1, KLK11

Set: HOPX human tf ARCHS4 coexpression
